Organism: Homo sapiens
Source: CellMarker 2.0
Tissue: Peritoneal fluid
Condition: normal

Marker genes (1):
- CD27 (CD27 molecule): experiment (PMID 31907005)

Cell type: Activated T cell, Peritoneal fluid
Cell Ontology: CL:0000084
Papers: Mass cytometry analysis reveals a distinct immune environment in peritoneal fluid in endometriosis: a characterisation study. BMC medicine 2020 (PMID 31907005)
